Organism: Homo sapiens
Source: Enrichr library GeDiPNet 2023
Set type: genes associated with a disease
Resource: http://gedipnet.bicnirrh.res.in/

Genes (72):
- MBTPS2 (membrane bound transcription factor peptidase, site 2)
- NOP10 (NOP10 ribonucleoprotein)
- ANTXR1 (ANTXR cell adhesion molecule 1)
- ALG3 (ALG3 alpha-1,3- mannosyltransferase)
- MMP1 (matrix metallopeptidase 1)
- ITGA6 (integrin subunit alpha 6)
- LAMC2 (laminin subunit gamma 2)
- PEX7 (peroxisomal biogenesis factor 7)
- PHYH (phytanoyl-CoA 2-hydroxylase)
- COL7A1 (collagen type VII alpha 1 chain)
- FLNA (filamin A)
- KCTD1 (potassium channel tetramerization domain containing 1)
- SRY (sex determining region Y)
- PLOD3 (procollagen-lysine,2-oxoglutarate 5-dioxygenase 3)
- FZD6 (frizzled class receptor 6)
- ABCA1 (ATP binding cassette subfamily A member 1)
- KRT81 (keratin 81)
- GPC4 (glypican 4)
- PLEC (plectin)
- NECTIN1 (nectin cell adhesion molecule 1)
- NHP2 (NHP2 ribonucleoprotein)
- GJB2 (gap junction protein beta 2)
- KRT17 (keratin 17)
- ITGB4 (integrin subunit beta 4)
- ZMPSTE24 (zinc metallopeptidase STE24)
- EDARADD (EDAR associated via death domain)
- DSP (desmoplakin)
- IKBKG (inhibitor of nuclear factor kappa B kinase regulatory subunit gamma)
- CTC1 (CST telomere replication complex component 1)
- SATB2 (SATB homeobox 2)
- KRT5 (keratin 5)
- EVC (EvC ciliary complex subunit 1)
- LAMB3 (laminin subunit beta 3)
- PORCN (porcupine O-acyltransferase)
- POC1A (POC1 centriolar protein A)
- GLI3 (GLI family zinc finger 3)
- GPC3 (glypican 3)
- KRT83 (keratin 83)
- TRRAP (transformation/transcription domain associated protein)
- WNT10A (Wnt family member 10A)
- RIPK4 (receptor interacting serine/threonine kinase 4)
- DYNC2LI1 (dynein cytoplasmic 2 light intermediate chain 1)
- LRP4 (LDL receptor related protein 4)
- KRT86 (keratin 86)
- STIM1 (stromal interaction molecule 1)
- WRAP53 (WD repeat containing antisense to TP53)
- TERT (telomerase reverse transcriptase)
- BMP4 (bone morphogenetic protein 4)
- WNT7A (Wnt family member 7A)
- TRPV3 (transient receptor potential cation channel subfamily V member 3)
- TBC1D24 (TBC1 domain family member 24)
- COL17A1 (collagen type XVII alpha 1 chain)
- ATL1 (atlastin GTPase 1)
- NTRK1 (neurotrophic receptor tyrosine kinase 1)
- GJA1 (gap junction protein alpha 1)
- EDAR (ectodysplasin A receptor)
- GJB6 (gap junction protein beta 6)
- KRT14 (keratin 14)
- EVC2 (EvC ciliary complex subunit 2)
- INSR (insulin receptor)
- SOST (sclerostin)
- EXT2 (exostosin glycosyltransferase 2)
- RSPO4 (R-spondin 4)
- GLI1 (GLI family zinc finger 1)
- UBE2A (ubiquitin conjugating enzyme E2 A)
- TINF2 (TERF1 interacting nuclear factor 2)
- WDR35 (WD repeat domain 35)
- LAMA3 (laminin subunit alpha 3)
- KIF22 (kinesin family member 22)
- DPM1 (dolichyl-phosphate mannosyltransferase subunit 1, catalytic)
- TP63 (tumor protein p63)
- LMNA (lamin A/C)

Set: Nail Diseases
